# MP_ABNORMAL_RENAL_TRANSPORT

Organism: Mus musculus
Source: MSigDB 2026.2.Mm, Mammalian Phenotype Ontology

any anomaly of the directed movement of substances through the kidney

Members (22):
- Slc6a19 (solute carrier family 6 (neurotransmitter transporter), member 19)
- Cltrn (collectrin, amino acid transport regulator)
- Slc14a2 (solute carrier family 14 (urea transporter), member 2)
- Slc9a3 (solute carrier family 9 (sodium/hydrogen exchanger), member 3)
- Aqp4 (aquaporin 4)
- Atp6v1b1 (ATPase, H+ transporting, lysosomal V1 subunit B1)
- Cyp2j5 (cytochrome P450, family 2, subfamily j, polypeptide 5)
- Aqp3 (aquaporin 3)
- Nos1 (nitric oxide synthase 1, neuronal)
- Cyp4a10 (cytochrome P450, family 4, subfamily a, polypeptide 10)
- Aqp1 (aquaporin 1)
- Nppa (natriuretic peptide type A)
- Clcnkb (chloride channel, voltage-sensitive Kb)
- Clcn5 (chloride channel, voltage-sensitive 5)
- Cldn2 (claudin 2)
- Sgk1 (serum/glucocorticoid regulated kinase 1)
- Adcy6 (adenylate cyclase 6)
- Nr3c2 (nuclear receptor subfamily 3, group C, member 2)
- Slc12a1 (solute carrier family 12, member 1)
- Slc6a18 (solute carrier family 6 (neurotransmitter transporter), member 18)
- Slc12a3 (solute carrier family 12, member 3)
- Akr1b1 (aldo-keto reductase family 1 member B)

Exact source: MP:0011417
